Gene list: KM-H2
Species: Homo sapiens
Database: Harmonizome dataset COSMIC Cell Line Gene CNV Profiles
Description: Human Hodgkin lymphoma cell line, established from the pleural effusion of a 37-year-old man with Hodgkin lymphoma (mixed cellularity progressing to lymphocyte depletion; stage IV at relapse) in 1974. (BRENDA Tissue and Enzyme Source Ontology, BTO_0004972)
Set type: cell line
Association: gene-cell line associations by copy number variation of gene across cell lines
Measurement: copy number variation by microarray

Low copy number (14):
- PVT1 (Pvt1 oncogene)
- MIR1204 (microRNA 1204)
- DNAAF11 (dynein axonemal assembly factor 11)
- CCDC178 (coiled-coil domain containing 178)
- ASPHD2 (aspartate beta-hydroxylase domain containing 2)
- SEZ6L (seizure related 6 homolog like)
- LANCL3 (LanC like family member 3)
- CYBB (cytochrome b-245 beta chain)
- XK (X-linked Kx blood group antigen, Kell and VPS13A binding protein)
- ELK2AP (ETS transcription factor ELK2A, pseudogene)
- LINC00226 (long independently transcribed non-coding RNA 226)
- IGHG1 (immunoglobulin heavy constant gamma 1 (G1m marker))
- ADAM6 (ADAM metallopeptidase domain 6 (pseudogene))
- DMD (dystrophin)
